Organism: Dictyostelium discoideum
Source: Gene Ontology annotations
Aspect: biological process
Evidence codes: IBA biological aspect of ancestor; IEA electronic annotation; IMP mutant phenotype

Genes annotated directly (4):
- hd (Huntingtin family protein): involved in, IBA
- kif1 (kinesin family member 1): acts upstream of or within, IMP PMID:12015984 | involved in, IBA; IEA
- nudE (Lis-interacting protein): involved in, IBA
- racC (Rho GTPase): acts upstream of or within, IMP PMID:26315268

Further genes annotated to more specific terms (2):
dicA, dhcA

GO term: vesicle transport along microtubule
The directed movement of a vesicle along a microtubule, mediated by motor proteins. This process begins with the attachment of a vesicle to a microtubule, and ends when the vesicle reaches its final destination.
Identifier: GO:0047496
Synonyms: microtubule-based vesicle localization
Parent terms: is a organelle transport along microtubule; is a vesicle cytoskeletal trafficking
Child terms with annotated genes: minus-end-directed vesicle transport along microtubule (2); plus-end-directed vesicle transport along microtubule (1)
